receptor localization to non-motile cilium
Danio rerio, Gene Ontology annotations

A process in which a receptor is transported to, or maintained in, a location within a non-motile cilium.

Identifier: GO:0097500
Parent terms: is a protein localization to non-motile cilium; is a protein localization to ciliary membrane
Aspect: biological process
Evidence codes: IBA biological aspect of ancestor

Genes annotated directly (3):
- arl13a (ARF like GTPase 13A): involved in, IBA
- arl13b (ARF like GTPase 13B): involved in, IBA
- bbip1 (BBSome interacting protein 1): involved in, IBA
